Organism: Gallus gallus
Source: Gene Ontology annotations
Aspect: biological process
Evidence codes: IBA biological aspect of ancestor; IEA electronic annotation

Genes annotated directly (2):
- ALDH3A2 (aldehyde dehydrogenase 3 family member A2): involved in, IEA
- PECR (peroxisomal trans-2-enoyl-CoA reductase): involved in, IBA; IEA

GO term: phytol metabolic process
The chemical reactions and pathways involving phytol, (2E,7R,11R)-3,7,11,15-tetramethylhexadec-2-en-1-ol.
Identifier: GO:0033306
Synonyms: phytol metabolism
Parent terms: is a diterpenoid metabolic process; is a primary alcohol metabolic process; is a fatty alcohol metabolic process
